GO term: DNA-(abasic site) binding
Species: Danio rerio
Database: Gene Ontology annotations
Description: Binding to a DNA site that has neither a purine nor a pyrimidine base. Apurinic sites can form spontaneously or when DNA glycosylase removes a damaged base.
Identifier: GO:0140431
Synonyms: DNA AP site binding; DNA-(apurinic site/apyrimidinic site) binding
Parent terms: is a damaged DNA binding
Aspect: molecular function
Evidence codes: ISS sequence or structural similarity

Genes annotated directly (1):
- apex1 (apurinic/apyrimidinic endodeoxyribonuclease 1): enables, ISS
